protein deneddylation
Homo sapiens, Harmonizome dataset GO Biological Process Annotations 2025

The removal of a ubiquitin-like protein of the NEDD8 type from a protein. (Gene Ontology, GO_0000338)

Link: http://amigo.geneontology.org/amigo/term/GO:0000338
Set type: biological process
Association: gene-biological process associations from curated gene annotations
Measurement: association by literature curation

Genes (11):
COPS2, COPS3, COPS4, COPS5, COPS6, COPS7A, COPS7B, COPS8, GPS1, SENP8, TOR1A
